Gene set: talipes
Species: Homo sapiens
Database: Harmonizome dataset GeneRIF Biological Term Annotations
Description: A deformity of foot and ankle that has different subtypes that are talipes equinovarus, talipes equinovalgus, talipes calcaneovarus and talipes calcaneovalgus. (Human Phenotype Ontology, HP_0001883)
Set type: biological term
Association: gene-biological term associations from literature-supported statements describing functions of genes
Measurement: association by literature curation

Genes (7):
COL1A1 COL9A1 FHL1 GLI3 HOXD12 HOXD13 WNT7A
